Set: GOBP_NEGATIVE_REGULATION_OF_MONONUCLEAR_CELL_MIGRATION
Species: Homo sapiens
Database: MSigDB 2026.2.Hs, GO biological process
Description: negative regulation of mononuclear cell migration
Exact source: GO:0071676

Members (33):
WASL IL27RA LRCH1 PLCB1 DDT APOD CCL2 DUSP1 GREM1 NBL1 KLRK1 MIA3 ADTRP EMILIN1 C5 MICOS10-NBL1 CCN3 PADI2 MIR128-1 CD200R1 CD69 STAP1 SLAMF8 MIR146A BMP5
MIF MIR24-1 AKT1 RIPOR2 KLRC4-KLRK1 SLIT2 GCSAM CD200
